Phenotype: absent gastric milk in neonates
Species: Mus musculus
Database: Mouse Genome Informatics, Mammalian Phenotype annotations of single-gene genotypes
Description: failure of nursing offspring to ingest milk as indicated by stomach content
Identifier: MP:0009546
Synonyms: absence of milk in stomach; absent milk spots
Parent terms: is a aphagia

Genes whose perturbation gives this phenotype (101):
- Dpp9 (dipeptidylpeptidase 9): Dpp9<tm1.1Npa>/Dpp9<tm1.1Npa> PMID:28887018
- Trp63 (transformation related protein 63): Trp63<tm3Aam>/Trp63<+> PMID:23775923
- Fbxl12 (F-box and leucine-rich repeat protein 12): Fbxl12<tm1Kei>/Fbxl12<tm1Kei> PMID:26124079
- Dach1 (dachshund family transcription factor 1): Dach1<tm1Krs>/Dach1<tm1Krs> PMID:12508235
- Pkdcc (protein kinase domain containing, cytoplasmic): Pkdcc<tm1.1Mask>/Pkdcc<tm1.1Mask> PMID:19465597
- Sh2d3c (SH2 domain containing 3C): Sh2d3c<tm1.1Ebp>/Sh2d3c<tm1.1Ebp> PMID:20603213
- Ehmt1 (euchromatic histone methyltransferase 1): Ehmt1<tm1Bzhu>/Ehmt1<tm1Bzhu> PMID:25637356
- Hyal2 (hyaluronoglucosaminidase 2): Hyal2<tm1.1Bfla>/Hyal2<tm1.1Bfla> PMID:28081210
- G0s2 (G0/G1 switch gene 2): G0s2<tm1(KOMP)Vlcg>/G0s2<tm1(KOMP)Vlcg> PMID:24556704
- Hoxc4 (homeobox C4): Hoxc4<tm1Mrc>/Hoxc4<tm1Mrc> PMID:8660891
- Tlx3 (T cell leukemia, homeobox 3): Tlx3<tm1Sjk>/Tlx3<tm1Sjk> PMID:10700185
- Scn2a (sodium channel, voltage-gated, type II, alpha): Scn2a<tm1Mml>/Scn2a<tm1Mml> PMID:10827969
- Afap1 (actin filament associated protein 1): Afap1<tm1.2Ycho>/Afap1<tm1.2Ycho> PMID:25043309
- Atf5 (activating transcription factor 5): Atf5<tm1Mrgr>/Atf5<tm1Mrgr> PMID:23090999
- Syne1 (spectrin repeat containing, nuclear envelope 1): Syne1<tm1.1Chen>/Syne1<tm1.1Chen> PMID:19864491
- Dmtf1 (cyclin D binding myb like transcription factor 1): Dmtf1<tm1Cjs>/Dmtf1<tm1Cjs> PMID:10898794
- Psip1 (PC4 and SFRS1 interacting protein 1): Psip1<Gt(betageo)1Hgs>/Psip1<Gt(betageo)1Hgs> PMID:16980622
- Derl2 (Der1-like domain family, member 2): Derl2<tm1.2Hpl>/Derl2<tm1.2Hpl> PMID:21220515
- Ascl1 (achaete-scute family bHLH transcription factor 1): Ascl1<tm1And>/Ascl1<tm1And> PMID:8221886
- Peg3 (paternally expressed 3): Peg3<tm1a(EUCOMM)Hmgu>/Peg3<+> PMID:24391757
- Lrrc32 (leucine rich repeat containing 32): Lrrc32<tm1Zhli>/Lrrc32<tm1Zhli> PMID:28912269
- Gne (glucosamine (UDP-N-acetyl)-2-epimerase/N-acetylmannosamine kinase): Gne<tm1Dar>/Gne<tm1Dar> PMID:17549255
- Gsx2 (GS homeobox 2): Gsx2<tm1Ssp>/Gsx2<tm1Ssp> PMID:9398437
- Pnpla1 (patatin-like phospholipase domain containing 1): Pnpla1<tm1.1Fpwr>/Pnpla1<tm1.1Fpwr> PMID:27751867; Pnpla1<tm1a(KOMP)Wtsi>/Pnpla1<tm1a(KOMP)Wtsi> PMID:28369476
- Bclaf1 (BCL2-associated transcription factor 1): Bclaf1<tm1Raz>/Bclaf1<tm1Raz> PMID:19008920
- Eh (hairy ears): Eh/Eh PMID:17520166
- Snrpn (small nuclear ribonucleoprotein N): Snrpn<tm1Rsnk>/Snrpn<+> PMID:16368707
- Tor1a (torsin family 1, member A (torsin A)): Tor1a<tm2.1Yql>/Tor1a<tm2.1Yql> PMID:17956903
- Neurl1a (neuralized E3 ubiquitin protein ligase 1A): Neurl1a<tm1Led>/Neurl1a<tm1Led> PMID:11585928
- Magel2 (MAGE family member L2): Magel2<tm1.1Mus>/Magel2<+> PMID:20876615
- Mnt (max binding protein): Mnt<tm1.1Awb>/Mnt<tm1.1Awb> PMID:15028671
- Grid2 (glutamate receptor, ionotropic, delta 2): Grid2<Lc>/Grid2<Lc> PMID:9065501
- Srsf5 (serine and arginine-rich splicing factor 5): Srsf5<em1Nju>/Srsf5<em1Nju> PMID:34622152
- Krt5 (keratin 5): Krt5<tm1Tmm>/Krt5<tm1Tmm> PMID:11408584
- Spag17 (sperm associated antigen 17): Spag17<tm1d(KOMP)Wtsi>/Spag17<tm1d(KOMP)Wtsi> PMID:23418344
- Slc6a9 (solute carrier family 6 (neurotransmitter transporter, glycine), member 9): Slc6a9<tm1Betz>/Slc6a9<tm1Betz> PMID:14622582
- Gsc (goosecoid homeobox): Gsc<tm1Pgr>/Gsc<tm1Pgr> PMID:7555718
- Pip5k1c (phosphatidylinositol-4-phosphate 5-kinase, type 1 gamma): Pip5k1c<tm1Pdc>/Pip5k1c<tm1Pdc> PMID:15386003; Pip5k1c<tm2.1Ref>/Pip5k1c<tm2.1Ref> PMID:22976293
- Pcca (propionyl-Coenzyme A carboxylase, alpha polypeptide): Pcca<tm1Tmiy>/Pcca<tm1Tmiy> PMID:11461925
- Sh3pxd2a (SH3 and PX domains 2A): Sh3pxd2a<Gt(OST445753)Lex>/Sh3pxd2a<Gt(OST445753)Lex> PMID:25259869
- Crlf1 (cytokine receptor-like factor 1): Crlf1<tm1Wsa>/Crlf1<tm1Wsa> PMID:10359701
- Dmbx1 (diencephalon/mesencephalon homeobox 1): Dmbx1<tm1Bhr>/Dmbx1<tm1Bhr> PMID:15314164
- Eps15l1 (EGFR pathway substrate 15-like 1): Eps15l1<tm1.1Noff>/Eps15l1<tm1.1Noff> PMID:30692166
- Gnas (GNAS complex locus): Gnas<tm1Lsw>/Gnas<+> PMID:9671744
- Pck1 (phosphoenolpyruvate carboxykinase 1, cytosolic): Pck1<tm1.2Mgn>/Pck1<tm1.2Mgn> PMID:10938127
- Dhrs3 (dehydrogenase/reductase 3): Dhrs3<tm1Lex>/Dhrs3<tm1Lex> PMID:24005908
- Cdkn1c (cyclin dependent kinase inhibitor 1C): Cdkn1c<tm1Bbd>/Cdkn1c<tm1Bbd> PMID:9136926; Cdkn1c<tm1Kat>/Cdkn1c<tm1Kat> PMID:10731669; Cdkn1c<tm1Bbd>/Cdkn1c<+> PMID:9136926
- Dlx5 (distal-less homeobox 5): Dlx5<tm1Jlr>/Dlx5<tm1Jlr> PMID:10433912; Dlx5<tm1Levi>/Dlx5<tm1Levi> PMID:10433909
- Tgfb3 (transforming growth factor, beta 3): Tgfb3<tm1Jhg>/Tgfb3<tm1Jhg> PMID:7493022; Tgfb3<tm1Doe>/Tgfb3<tm1Doe> PMID:7493021
- Cebpa (CCAAT/enhancer binding protein alpha): Cebpa<tm1Gjd>/Cebpa<tm1Gjd> PMID:7652557; Cebpa<tm1Kgx>/Cebpa<tm1Kgx> PMID:8798745
- Unc79 (unc-79 homolog): Unc79<tm1Mnkm>/Unc79<tm1Mnkm> PMID:16807365
- Slc27a4 (solute carrier family 27 (fatty acid transporter), member 4): Slc27a4<pskn>/Slc27a4<pskn> PMID:23226340
- Pou4f1 (POU domain, class 4, transcription factor 1): Pou4f1<tm1Nat>/Pou4f1<tm1Nat> PMID:8876243
- Dlg1 (discs large MAGUK scaffold protein 1): Dlg1<Gt(gt1.8geo)1Ber>/Dlg1<Gt(gt1.8geo)1Ber> PMID:11238884
- Ntn1 (netrin 1): Ntn1<Gt(ST629)Byg>/Ntn1<Gt(ST629)Byg> PMID:8978605; Ntn1<Gt(IRESBetageo)1Pgr>/Ntn1<Gt(IRESBetageo)1Pgr> PMID:10654596
- Jph1 (junctophilin 1): Jph1<tm1Hta>/Jph1<tm1Hta> PMID:11535622
- Sepsecs (Sep (O-phosphoserine) tRNA:Sec (selenocysteine) tRNA synthase): Sepsecs<tm1.1Usch>/Sepsecs<tm1.1Usch> PMID:34794077
- Rln1 (relaxin 1): Rln1<tm1Wint>/Rln1<tm1Wint> PMID:9886856
- Safb (scaffold attachment factor B): Safb<tm1So>/Safb<tm1So> PMID:15798188
- St14 (suppression of tumorigenicity 14 (colon carcinoma)): St14<tm1Bug>/St14<tm1Bug> PMID:12032844; St14<Gt(XM184)Byg>/St14<Gt(XM184)Byg> PMID:16983341
- Atp6v0a1 (ATPase, H+ transporting, lysosomal V0 subunit A1): Atp6v0a1<em2Hisa>/Atp6v0a1<em2Hisa> PMID:33833240
- Grin1 (glutamate receptor, ionotropic, NMDA1 (zeta 1)): Grin1<tm1Cur>/Grin1<tm1Cur> PMID:8060614; Grin1<tm1Nak>/Grin1<tm1Nak> PMID:8713451; Grin1<tm1.1Phs>/Grin1<tm1.1Phs> PMID:10729336; 1 more
- Msx1 (msh homeobox 1): Msx1<tm1Rilm>/Msx1<tm1Rilm> PMID:7914451
- Errfi1 (ERBB receptor feedback inhibitor 1): Errfi1<tm1.1Jwj>/Errfi1<tm1.1Jwj> PMID:19710174
- Foxf2 (forkhead box F2): Foxf2<tm1Miu>/Foxf2<tm1Miu> PMID:12812790
- Cers3 (ceramide synthase 3): Cers3<tm1.1Rsnd>/Cers3<tm1.1Rsnd> PMID:22038835
- Klf7 (Kruppel-like transcription factor 7 (ubiquitous)): Klf7<tm1Rmz>/Klf7<tm1Rmz> PMID:15964824
- Dmrta2 (doublesex and mab-3 related transcription factor like family A2): Dmrta2<tm1Ejbd>/Dmrta2<tm1Ejbd> PMID:22923088
- Grb2 (growth factor receptor bound protein 2): Grb2<tm2Paw>/Grb2<tm2Paw> PMID:11369229
- Prtg (protogenin): Prtg<tm1.1Mjfn>/Prtg<tm1.1Mjfn> PMID:23744351
- Irx1 (Iroquois homeobox 1): Irx1<tm1(KOMP)Vlcg>/Irx1<tm1(KOMP)Vlcg> PMID:28746823
- Arfgef1 (ARF guanine nucleotide exchange factor 1): Arfgef1<Gt(CSH465)Byg>/Arfgef1<Gt(CSH465)Byg> PMID:28414797
- Runx1t1 (RUNX1 translocation partner 1): Runx1t1<tm1Fc>/Runx1t1<tm1Fc> PMID:11463846
- Alx1 (ALX homeobox 1): Alx1<tm1Crm>/Alx1<tm1Crm> PMID:8673125
- Unc13a (unc-13 homolog A): Unc13a<tm1Bros>/Unc13a<tm1Bros> PMID:18703708
- Usf2 (upstream transcription factor 2): Usf2<tm1Msw>/Usf2<tm1Msw> PMID:9520440
- Cpeb4 (cytoplasmic polyadenylation element binding protein 4): Cpeb4<tm1a(EUCOMM)Wtsi>/Cpeb4<tm1a(EUCOMM)Wtsi> PMID:27381259
- Brinp1 (bone morphogenic protein/retinoic acid inducible neural specific 1): Brinp1<tm1.1Pib>/Brinp1<tm1.1Pib> PMID:27042284
- Fgfr3 (fibroblast growth factor receptor 3): Fgfr3<tm1Dor>/Fgfr3<tm1Dor> PMID:8630492
- Lgr5 (leucine rich repeat containing G protein coupled receptor 5): Lgr5<tm1Ah>/Lgr5<tm1Ah> PMID:15509778
- Tcf7l2 (transcription factor 7 like 2, T cell specific, HMG box): Tcf7l2<tm1.1(EGFP/cre)Mrc>/Tcf7l2<tm1.1(EGFP/cre)Mrc> PMID:21383188; Tcf7l2<tm2.2Mrc>/Tcf7l2<tm2.2Mrc> PMID:21383188; Tcf7l2<em1Nobr>/Tcf7l2<em1Nobr> PMID:21673050; 2 more
- Dhcr7 (7-dehydrocholesterol reductase): Dhcr7<tm1Fdp>/Dhcr7<tm1Fdp> PMID:11230174
- Gad1 (glutamate decarboxylase 1): Gad1<tm1Oba>/Gad1<tm1Oba> PMID:9177246
- Zfp750 (zinc finger protein 750): Zfp750<tm1b(EUCOMM)Wtsi>/Zfp750<tm1b(EUCOMM)Wtsi> PMID:37115925
- Grin2b (glutamate receptor, ionotropic, NMDA2B (epsilon 2)): Grin2b<tm1Mim>/Grin2b<tm1Mim> PMID:8789948
- Esrrg (estrogen-related receptor gamma): Esrrg<tm1Rev>/Esrrg<tm1Rev> PMID:17618853
- Fscn1 (fascin actin-bundling protein 1): Fscn1<Gt(OST124903)Lex>/Fscn1<Gt(OST124903)Lex> PMID:19343791
- Elp1 (elongator complex protein 1): Elp1<tm1.1Id>/Elp1<tm1.2Id> PMID:22922231
- Slc23a1 (solute carrier family 23 (nucleobase transporters), member 1): Slc23a1<tm1Mlev>/Slc23a1<tm1Mlev> PMID:20200446
- Pgap1 (post-GPI attachment to proteins 1): Pgap1<tm1Osb>/Pgap1<tm1Osb> PMID:17711852
- Slc18a2 (solute carrier family 18 (vesicular monoamine), member 2): Slc18a2<tm1Edw>/Slc18a2<tm1Edw> PMID:9427250
- Atg5 (autophagy related 5): Atg5<tm1Nmz>/Atg5<tm1Nmz> PMID:15525940
- Cep55 (centrosomal protein 55): Cep55<tm1a(EUCOMM)Hmgu>/Cep55<tm1a(EUCOMM)Hmgu> PMID:32269212
- Bcl11b (B cell leukemia/lymphoma 11B): Bcl11b<tm1Jpk>/Bcl11b<tm1Jpk> PMID:12717433
- Hap1 (huntingtin-associated protein 1): Hap1<tm1Xjl>/Hap1<tm1Xjl> PMID:12890790; Hap1<tm1Hay>/Hap1<tm1Hay> PMID:11971876; Hap1<tm1Id>/Hap1<tm1Id> PMID:15496430
- Cyp1a2 (cytochrome P450, family 1, subfamily a, polypeptide 2): Cyp1a2<tm1Gonz>/Cyp1a2<tm1Gonz> PMID:7761462
- Mrap (melanocortin 2 receptor accessory protein): Mrap<tm1.2Geno>/Mrap<tm1.2Geno> PMID:29879378
- Mmut (methylmalonyl-Coenzyme A mutase): Mmut<tm1Pai>/Mmut<tm1Pai> PMID:14555645
- Memo1 (mediator of cell motility 1): Memo1<m1Will>/Memo1<m1Will> PMID:26746790
- Scyl2 (SCY1-like 2 (S. cerevisiae)): Scyl2<tm1.2Spel>/Scyl2<tm1.2Spel> PMID:26203146
- Gba1 (glucosylceramidase beta 1): Gba1<tm2Rlp>/Gba1<tm2Rlp> PMID:9482915
